Compound: RECOMBINANT HUMAN STEM CELL FACTOR
Species: Homo sapiens
Database: DGIdb

Targets (5):
- NOP2 (NOP2 nucleolar protein): NCI
- FCGR3A (Fc gamma receptor IIIa): NCI
- RPS19 (ribosomal protein S19): NCI
- MATK (megakaryocyte-associated tyrosine kinase): NCI
- CDKN1A (cyclin dependent kinase inhibitor 1A): NCI
